Disease: Pyruvate Metabolism, Inborn Errors
Species: Rattus norvegicus
Database: Rat Genome Database disease ontology annotations
Description: Hereditary disorders of pyruvate metabolism. They are difficult to diagnose and describe because pyruvate is a key intermediate in glycolysis, gluconeogenesis, and the tricarboxylic acid cycle. Some inherited metabolic disorders may alter pyruvate metabolism indirectly. Disorders in pyruvate metabolism appear to lead to deficiencies in neurotransmitter synthesis and, consequently, to nervous system disorders.
Identifier: DOID:9002994
Parent terms: is a carbohydrate metabolic disorder
Child terms with annotated genes: mitochondrial pyruvate carrier deficiency (1); congenital nonspherocytic hemolytic anemia 2 (2); pyruvate decarboxylase deficiency (8); pyruvate carboxylase deficiency disease (2); Leigh disease (64); Hyperglycinemia, Lactic Acidosis, and Seizures (1)
Evidence codes: ISO sequence orthology

Genes annotated directly (1):
- Pdha1 (pyruvate dehydrogenase E1 subunit alpha 1): ISO from CTD PMID:2378353

Further genes annotated to more specific terms (73):
Atp2b2, Atp5po, Bap1, Bcs1l, Col6a3, Coq9, Cox10, Cox15, Dlat, Dld, E4f1, Echs1, Ercc8, Fars2, Fastkd2, Fbxl4, Foxred1, Gfm1, Gfm2, Htra2, Iars2, Kgd4, Lias, Lipt1, Lrpprc,
Mpc1, mt-Atp6, mt-Atp8, mt-Co1, mt-Co2, mt-Co3, mt-Cytb, mt-Nd1, mt-Nd2, mt-Nd3, mt-Nd4, mt-Nd4l, mt-Nd5, mt-Nd6, Mtfmt, Ndufa10, Ndufa12, Ndufa9, Ndufaf2, Ndufaf5, Ndufaf6, Ndufs1, Ndufs2, Ndufs3, Ndufs4,
Ndufs7, Ndufs8, Ndufv1, Ntrk1, Parl, Pc, Pck2, Pdhb, Pdhx, Pdp1, Pklr, Pyroxd2, Sco1, Sdha, Sdhc, Serac1, Slc19a3, Sod2, Surf1, Taco1, Timmdc1, Tpk1, Vps13d
